linoleate 13S-lipoxygenase activity
Macaca mulatta, Gene Ontology annotations

Catalysis of the reaction: linoleate + O2 = (9Z,11E)-(13S)-13-hydroperoxyoctadeca-9,11-dienoate.

Identifier: GO:0016165
Parent terms: is a oxidoreductase activity, acting on single donors with incorporation of molecular oxygen, incorporation of two atoms of oxygen
Aspect: molecular function
Evidence codes: IBA biological aspect of ancestor; IEA electronic annotation

Genes annotated directly (3):
- ALOX15 (arachidonate 15-lipoxygenase): enables, IBA; IEA
- ALOX12 (arachidonate 12-lipoxygenase, 12S type): enables, IBA; IEA
- LOC713683 (polyunsaturated fatty acid (12S)/(13S)-lipoxygenase, epidermal-type-like): enables, IEA
